# B3galt2

Organism: Mus musculus
Source: miEAA, miRTarBase mature

microRNAs (2):
- mmu-miR-17-5p
- mmu-miR-301b-3p
